Disease: Malonic Aciduria
Species: Rattus norvegicus
Database: Rat Genome Database disease ontology annotations
Identifier: DOID:9005126
Synonyms: DEFICIENCY OF MALONYL-COA DECARBOXYLASE; Malonicaciduria; Malonyl-CoA decarboxylase deficiency; Malonyl-Coenzyme A Decarboxylase Deficiency; MLYCD-RELATED DISORDER
Parent terms: is a inherited metabolic disorder
Evidence codes: ISO sequence orthology

Genes annotated directly (2):
- Acsf3 (acyl-CoA synthetase family member 3): ISO from CTD PMID:21841779
- Mlycd (malonyl-CoA decarboxylase): ISO from CTD; ISO from OMIM; ISO from ClinVar PMID:10417274
